regulation of vacuole organization
Homo sapiens, Harmonizome dataset GO Biological Process Annotations 2025

Any process that modulates the frequency, rate or extent of a process involved in the formation, arrangement of constituent parts, or disassembly of a vacuole. (Gene Ontology, GO_0044088)

Link: http://amigo.geneontology.org/amigo/term/GO:0044088
Set type: biological process
Association: gene-biological process associations from curated gene annotations
Measurement: association by literature curation

Genes (22):
TBC1D12, UBQLN2, MTMR3, LAPTM4B, TBC1D14, C9orf72, EFNB1, TFEB, IFT20, SCARB2, RNF186, RAB1B, CHEK2, ANXA2, MTM1, EPHB2, RAB5A, ATM, PIKFYVE, ELAPOR1, IFT88, MTOR
